extracellular matrix structural constituent (GO:0005201)
Homo sapiens, miEAA, GO Annotations indirect mature

microRNAs (1023):
hsa-miR-496, hsa-miR-4453, hsa-miR-5688, hsa-miR-202-5p, hsa-miR-4287, hsa-miR-18a-3p, hsa-miR-6828-5p, hsa-miR-4766-5p, hsa-miR-2355-3p, hsa-miR-4251, hsa-miR-4675, hsa-miR-6866-3p, hsa-miR-1273h-5p, hsa-miR-6762-3p, hsa-miR-4755-3p, hsa-miR-4782-5p, hsa-miR-6756-3p, hsa-miR-6501-5p, hsa-miR-1193, hsa-miR-1827, hsa-miR-7111-5p, hsa-miR-182-5p, hsa-miR-3171, hsa-miR-4707-3p, hsa-miR-196b-5p,
hsa-miR-4476, hsa-miR-6504-3p, hsa-miR-6850-3p, hsa-miR-4314, hsa-miR-193b-5p, hsa-miR-30c-1-3p, hsa-miR-125a-5p, hsa-miR-7155-5p, hsa-miR-148a-5p, hsa-miR-25-3p, hsa-miR-323b-3p, hsa-miR-3943, hsa-miR-6125, hsa-miR-6756-5p, hsa-miR-499b-5p, hsa-miR-3613-3p, hsa-miR-372-5p, hsa-miR-325, hsa-miR-323a-5p, hsa-miR-6801-3p, hsa-miR-6803-5p, hsa-miR-519d-3p, hsa-miR-5586-3p, hsa-miR-4450, hsa-miR-6815-3p,
hsa-miR-153-3p, hsa-miR-485-5p, hsa-let-7f-5p, hsa-miR-497-3p, hsa-miR-6804-5p, hsa-miR-5196-5p, hsa-miR-513c-3p, hsa-miR-4292, hsa-miR-1304-5p, hsa-miR-7703, hsa-miR-4270, hsa-miR-4797-3p, hsa-miR-4435, hsa-miR-593-3p, hsa-miR-876-5p, hsa-miR-92b-3p, hsa-miR-543, hsa-miR-539-5p, hsa-miR-6880-5p, hsa-miR-3187-3p, hsa-miR-505-3p, hsa-miR-6764-3p, hsa-miR-378j, hsa-miR-5091, hsa-miR-503-5p,
hsa-miR-370-5p, hsa-miR-1205, hsa-miR-3691-3p, hsa-miR-1204, hsa-miR-4747-5p, hsa-miR-922, hsa-miR-3934-5p, hsa-miR-1273h-3p, hsa-miR-6854-5p, hsa-miR-142-3p, hsa-miR-7705, hsa-miR-548d-3p, hsa-miR-221-3p, hsa-miR-3138, hsa-miR-6875-3p, hsa-miR-23a-3p, hsa-miR-490-3p, hsa-miR-4780, hsa-miR-133a-3p, hsa-miR-4793-3p, hsa-miR-210-3p, hsa-miR-1207-5p, hsa-miR-521, hsa-miR-7843-3p, hsa-miR-1267,
hsa-miR-214-5p, hsa-miR-92a-3p, hsa-miR-616-5p, hsa-miR-4659a-3p, hsa-miR-195-5p, hsa-miR-513c-5p, hsa-miR-4259, hsa-miR-324-3p, hsa-miR-6851-5p, hsa-miR-4477b, hsa-miR-4794, hsa-miR-532-3p, hsa-miR-6864-3p, hsa-miR-4673, hsa-miR-518c-5p, hsa-miR-1228-3p, hsa-miR-3909, hsa-miR-6805-5p, hsa-miR-450b-3p, hsa-miR-6506-5p, hsa-miR-3912-5p, hsa-miR-186-5p, hsa-miR-5692b, hsa-miR-514b-5p, hsa-miR-5787,
hsa-miR-8065, hsa-miR-4483, hsa-miR-760, hsa-miR-4291, hsa-miR-2681-3p, hsa-miR-5698, hsa-miR-3622b-3p, hsa-miR-129-5p, hsa-miR-6720-5p, hsa-miR-4487, hsa-miR-433-5p, hsa-miR-4268, hsa-miR-6736-5p, hsa-miR-4328, hsa-miR-548o-3p, hsa-miR-519a-3p, hsa-miR-10a-5p, hsa-miR-3927-3p, hsa-miR-5739, hsa-miR-571, hsa-miR-6743-5p, hsa-miR-302c-3p, hsa-miR-6778-5p, hsa-miR-6791-5p, hsa-miR-7855-5p,
hsa-miR-562, hsa-miR-4494, hsa-miR-448, hsa-miR-876-3p, hsa-miR-1272, hsa-miR-548ae-3p, hsa-miR-4668-5p, hsa-miR-6515-3p, hsa-miR-3122, hsa-miR-1225-3p, hsa-miR-20a-5p, hsa-miR-3148, hsa-miR-205-5p, hsa-miR-6514-3p, hsa-miR-4511, hsa-miR-5587-5p, hsa-miR-4498, hsa-miR-766-3p, hsa-miR-409-3p, hsa-miR-132-3p, hsa-miR-769-5p, hsa-miR-3170, hsa-miR-185-5p, hsa-miR-4646-5p, hsa-miR-8063,
hsa-miR-4659b-3p, hsa-miR-3196, hsa-miR-100-5p, hsa-miR-486-3p, hsa-miR-873-5p, hsa-miR-297, hsa-miR-142-5p, hsa-miR-3620-5p, hsa-miR-4281, hsa-miR-4316, hsa-miR-7159-5p, hsa-miR-7851-3p, hsa-miR-4701-3p, hsa-miR-4474-5p, hsa-miR-199b-5p, hsa-miR-5007-3p, hsa-miR-6871-3p, hsa-miR-4524a-3p, hsa-miR-199b-3p, hsa-miR-5089-3p, hsa-miR-513a-3p, hsa-miR-520c-3p, hsa-miR-6833-3p, hsa-miR-500a-3p, hsa-miR-3185,
hsa-miR-6757-5p, hsa-miR-3929, hsa-miR-647, hsa-miR-4723-5p, hsa-miR-8059, hsa-miR-515-5p, hsa-miR-5572, hsa-miR-6829-3p, hsa-miR-6836-3p, hsa-miR-548ax, hsa-miR-3977, hsa-miR-216a-5p, hsa-miR-4706, hsa-miR-634, hsa-miR-3978, hsa-miR-190a-3p, hsa-miR-4279, hsa-miR-181b-5p, hsa-miR-4771, hsa-miR-3606-3p, hsa-miR-338-5p, hsa-miR-31-5p, hsa-miR-520e-3p, hsa-miR-3689f, hsa-miR-20b-3p,
hsa-miR-8054, hsa-miR-6810-3p, hsa-miR-4688, hsa-miR-424-5p, hsa-miR-3937, hsa-miR-4267, hsa-miR-5582-5p, hsa-miR-129-2-3p, hsa-miR-4318, hsa-miR-4655-5p, hsa-miR-148b-5p, hsa-miR-125a-3p, hsa-miR-5695, hsa-miR-3529-3p, hsa-miR-940, hsa-let-7b-5p, hsa-miR-4709-3p, hsa-miR-6845-3p, hsa-miR-3182, hsa-miR-2113, hsa-miR-6744-3p, hsa-miR-299-3p, hsa-miR-455-3p, hsa-miR-6852-5p, hsa-miR-219b-5p,
hsa-miR-4753-3p, hsa-miR-6853-5p, hsa-miR-193a-3p, hsa-miR-6780b-3p, hsa-miR-146a-5p, hsa-miR-4523, hsa-miR-526b-3p, hsa-miR-557, hsa-miR-675-5p, hsa-miR-6831-5p, hsa-miR-887-5p, hsa-miR-365a-3p, hsa-miR-122-5p, hsa-miR-93-5p, hsa-miR-3912-3p, hsa-miR-6847-5p, hsa-miR-3621, hsa-miR-4711-5p, hsa-miR-4685-3p, hsa-miR-510-5p, hsa-miR-3678-3p, hsa-miR-519c-3p, hsa-miR-99a-5p, hsa-miR-183-3p, hsa-miR-1287-5p,
hsa-miR-4664-5p, hsa-miR-4795-3p, hsa-miR-5585-5p, hsa-miR-5590-3p, hsa-miR-198, hsa-miR-6773-3p, hsa-miR-4743-3p, hsa-miR-3619-5p, hsa-miR-5703, hsa-miR-3183, hsa-miR-7108-3p, hsa-miR-6835-5p, hsa-miR-212-5p, hsa-miR-6892-3p, hsa-miR-27b-5p, hsa-miR-3619-3p, hsa-miR-939-5p, hsa-miR-875-3p, hsa-miR-625-5p, hsa-miR-3605-5p, hsa-miR-4680-5p, hsa-miR-7112-3p, hsa-miR-7160-5p, hsa-miR-495-5p, hsa-miR-2116-3p,
hsa-miR-4255, hsa-miR-3686, hsa-miR-379-3p, hsa-miR-4302, hsa-miR-199a-5p, hsa-miR-211-5p, hsa-miR-3154, hsa-miR-371b-5p, hsa-miR-302d-3p, hsa-miR-6069, hsa-miR-141-5p, hsa-miR-513a-5p, hsa-miR-2681-5p, hsa-miR-4781-5p, hsa-miR-4775, hsa-miR-128-3p, hsa-miR-5699-5p, hsa-miR-494-3p, hsa-miR-665, hsa-miR-1909-3p, hsa-miR-548am-3p, hsa-miR-106a-5p, hsa-miR-412-3p, hsa-miR-3939, hsa-miR-6873-3p,
hsa-miR-4491, hsa-miR-638, hsa-miR-3913-5p, hsa-miR-1224-3p, hsa-miR-4732-5p, hsa-miR-1248, hsa-miR-764, hsa-miR-6769b-3p, hsa-miR-1913, hsa-miR-759, hsa-miR-873-3p, hsa-miR-8070, hsa-miR-7977, hsa-miR-302a-5p, hsa-miR-377-5p, hsa-miR-8086, hsa-miR-6837-5p, hsa-miR-6832-5p, hsa-miR-627-3p, hsa-miR-6876-5p, hsa-miR-6742-5p, hsa-let-7e-5p, hsa-miR-4538, hsa-miR-4252, hsa-miR-7157-5p,
hsa-miR-199a-3p, hsa-miR-1233-3p, hsa-miR-504-3p, hsa-miR-4719, hsa-miR-548h-3p, hsa-miR-5010-5p, hsa-miR-4745-5p, hsa-miR-5581-3p, hsa-miR-7110-3p, hsa-let-7i-5p, hsa-miR-4522, hsa-miR-3923, hsa-miR-495-3p, hsa-miR-4753-5p, hsa-miR-6801-5p, hsa-miR-6814-5p, hsa-miR-3127-3p, hsa-miR-892b, hsa-miR-4313, hsa-miR-629-3p, hsa-miR-378a-3p, hsa-miR-4516, hsa-miR-6730-5p, hsa-miR-4786-3p, hsa-miR-507,
hsa-miR-8060, hsa-miR-186-3p, hsa-miR-1294, hsa-miR-4284, hsa-miR-4791, hsa-miR-6745, hsa-miR-663a, hsa-miR-1292-5p, hsa-miR-8085, hsa-miR-4324, hsa-miR-5680, hsa-miR-3910, hsa-miR-6797-5p, hsa-miR-1909-5p, hsa-miR-3689b-3p, hsa-miR-1587, hsa-miR-320a-3p, hsa-miR-592, hsa-miR-657, hsa-miR-548z, hsa-miR-4470, hsa-miR-519b-3p, hsa-miR-3916, hsa-miR-4665-5p, hsa-miR-6731-5p,
hsa-miR-4708-3p, hsa-miR-6856-5p, hsa-miR-130a-5p, hsa-miR-200b-3p, hsa-miR-4800-5p, hsa-miR-4272, hsa-miR-6777-5p, hsa-miR-144-3p, hsa-miR-4676-3p, hsa-miR-6791-3p, hsa-miR-4266, hsa-miR-3186-3p, hsa-miR-342-3p, hsa-miR-3189-5p, hsa-miR-10b-5p, hsa-miR-4307, hsa-miR-4632-3p, hsa-miR-4518, hsa-miR-874-5p, hsa-miR-1305, hsa-miR-6741-3p, hsa-miR-744-3p, hsa-miR-6890-5p, hsa-miR-6721-5p, hsa-miR-6070,
hsa-miR-936, hsa-let-7c-5p, hsa-miR-29a-3p, hsa-miR-130b-5p, hsa-miR-5589-5p, hsa-miR-6733-3p, hsa-miR-6089, hsa-miR-6806-5p, hsa-miR-6760-5p, hsa-miR-548ah-5p, hsa-miR-6780a-5p, hsa-miR-4749-5p, hsa-miR-4773, hsa-miR-6516-5p, hsa-miR-148b-3p, hsa-miR-3202, hsa-miR-491-5p, hsa-miR-3179, hsa-miR-4731-5p, hsa-miR-4741, hsa-miR-4693-5p, hsa-miR-2861, hsa-miR-4755-5p, hsa-miR-223-5p, hsa-miR-6785-5p,
hsa-miR-4433b-3p, hsa-miR-3125, hsa-miR-6870-5p, hsa-miR-19b-3p, hsa-miR-1266-5p, hsa-miR-3184-3p, hsa-miR-6749-5p, hsa-miR-324-5p, hsa-miR-210-5p, hsa-miR-140-3p, hsa-miR-6889-5p, hsa-miR-149-5p, hsa-miR-6836-5p, hsa-miR-3925-3p, hsa-miR-3942-3p, hsa-miR-7151-3p, hsa-miR-6855-5p, hsa-miR-3180-3p, hsa-miR-4276, hsa-miR-140-5p, hsa-miR-8064, hsa-miR-19b-1-5p, hsa-miR-4505, hsa-miR-4660, hsa-miR-3149,
hsa-miR-877-3p, hsa-miR-6874-3p, hsa-miR-106b-5p, hsa-miR-335-3p, hsa-miR-103b, hsa-miR-4661-3p, hsa-miR-22-3p, hsa-miR-7-1-3p, hsa-miR-4653-3p, hsa-miR-216b-5p, hsa-miR-4458, hsa-miR-6798-5p, hsa-miR-145-5p, hsa-miR-20b-5p, hsa-miR-544a, hsa-miR-6764-5p, hsa-miR-4257, hsa-miR-411-5p, hsa-miR-19a-3p, hsa-miR-1307-3p, hsa-miR-7-5p, hsa-miR-4481, hsa-miR-8073, hsa-miR-361-3p, hsa-miR-4714-3p,
hsa-miR-1304-3p, hsa-miR-3689a-5p, hsa-miR-3689d, hsa-miR-23b-3p, hsa-miR-5690, hsa-miR-4486, hsa-miR-548aj-3p, hsa-miR-2278, hsa-miR-6849-3p, hsa-miR-548ao-5p, hsa-miR-1258, hsa-miR-4779, hsa-miR-6515-5p, hsa-miR-502-3p, hsa-miR-4695-5p, hsa-miR-6779-5p, hsa-miR-4713-3p, hsa-miR-4789-3p, hsa-miR-374a-5p, hsa-miR-6762-5p, hsa-miR-6752-3p, hsa-miR-877-5p, hsa-miR-1910-3p, hsa-miR-4264, hsa-miR-122b-5p,
hsa-miR-4312, hsa-miR-4469, hsa-miR-6819-5p, hsa-miR-362-3p, hsa-miR-8485, hsa-miR-3665, hsa-miR-486-5p, hsa-miR-6788-5p, hsa-miR-192-5p, hsa-miR-135a-3p, hsa-miR-4447, hsa-miR-384, hsa-miR-6722-5p, hsa-miR-4323, hsa-miR-509-3-5p, hsa-miR-4452, hsa-miR-3664-5p, hsa-miR-548j-3p, hsa-miR-302b-3p, hsa-miR-105-5p, hsa-miR-5006-3p, hsa-miR-630, hsa-miR-373-3p, hsa-miR-5010-3p, hsa-miR-1299,
hsa-miR-4260, hsa-miR-4716-5p, hsa-miR-29c-3p, hsa-miR-1303, hsa-miR-215-5p, hsa-miR-506-3p, hsa-miR-2052, hsa-miR-603, hsa-miR-4747-3p, hsa-miR-4760-3p, hsa-miR-4735-5p, hsa-miR-5001-5p, hsa-miR-516b-3p, hsa-miR-150-5p, hsa-miR-4723-3p, hsa-miR-3689a-3p, hsa-miR-7-2-3p, hsa-miR-449a, hsa-miR-4471, hsa-miR-3163, hsa-miR-8084, hsa-miR-6499-3p, hsa-miR-4434, hsa-miR-1470, hsa-miR-4685-5p,
hsa-miR-892c-3p, hsa-miR-4271, hsa-miR-4308, hsa-miR-660-3p, hsa-miR-26b-5p, hsa-miR-6845-5p, hsa-miR-3670, hsa-miR-6747-5p, hsa-miR-30b-3p, hsa-miR-6500-3p, hsa-miR-4442, hsa-miR-1321, hsa-miR-222-5p, hsa-miR-4484, hsa-miR-676-5p, hsa-miR-221-5p, hsa-miR-3680-3p, hsa-miR-4693-3p, hsa-miR-376a-3p, hsa-miR-4329, hsa-miR-346, hsa-miR-7110-5p, hsa-miR-7109-5p, hsa-miR-676-3p, hsa-miR-7856-5p,
hsa-miR-211-3p, hsa-miR-6863, hsa-miR-4504, hsa-miR-1182, hsa-miR-6737-5p, hsa-miR-548k, hsa-miR-1279, hsa-miR-421, hsa-miR-548ap-3p, hsa-miR-15b-5p, hsa-miR-30a-5p, hsa-miR-3151-5p, hsa-miR-302e, hsa-miR-5704, hsa-miR-3193, hsa-miR-20a-3p, hsa-miR-4306, hsa-miR-4768-3p, hsa-miR-19a-5p, hsa-miR-567, hsa-miR-4709-5p, hsa-miR-4454, hsa-miR-3191-5p, hsa-miR-6075, hsa-miR-4670-3p,
hsa-miR-98-5p, hsa-miR-222-3p, hsa-miR-16-5p, hsa-miR-4639-3p, hsa-miR-4441, hsa-miR-374b-5p, hsa-miR-30c-2-3p, hsa-miR-3180-5p, hsa-miR-4644, hsa-miR-3911, hsa-miR-488-3p, hsa-miR-4492, hsa-miR-6507-5p, hsa-miR-580-5p, hsa-miR-202-3p, hsa-miR-4451, hsa-miR-6796-5p, hsa-miR-3918, hsa-miR-4739, hsa-miR-6842-5p, hsa-miR-302a-3p, hsa-miR-3135b, hsa-miR-1295a, hsa-miR-363-5p, hsa-miR-139-3p,
hsa-miR-762, hsa-miR-548x-3p, hsa-miR-5196-3p, hsa-miR-4649-3p, hsa-miR-6776-5p, hsa-miR-7847-3p, hsa-miR-93-3p, hsa-miR-4656, hsa-miR-204-5p, hsa-miR-143-3p, hsa-miR-1180-5p, hsa-miR-483-5p, hsa-miR-520d-3p, hsa-miR-5003-5p, hsa-miR-29b-1-5p, hsa-miR-617, hsa-miR-520b-3p, hsa-miR-6818-3p, hsa-miR-3192-5p, hsa-miR-6793-3p, hsa-miR-1277-5p, hsa-miR-6765-5p, hsa-miR-149-3p, hsa-miR-767-5p, hsa-miR-548c-3p,
hsa-miR-126-5p, hsa-miR-3180, hsa-miR-3161, hsa-miR-4310, hsa-miR-29a-5p, hsa-miR-6884-3p, hsa-miR-6742-3p, hsa-miR-3175, hsa-miR-670-3p, hsa-miR-4500, hsa-miR-32-3p, hsa-miR-4776-5p, hsa-miR-371a-5p, hsa-miR-6510-3p, hsa-miR-4758-3p, hsa-miR-6878-5p, hsa-miR-1262, hsa-miR-6758-5p, hsa-miR-147b-3p, hsa-miR-589-3p, hsa-miR-367-5p, hsa-miR-646, hsa-miR-432-3p, hsa-miR-3922-5p, hsa-miR-6754-5p,
hsa-miR-6840-3p, hsa-miR-765, hsa-miR-497-5p, hsa-miR-9-5p, hsa-miR-4799-5p, hsa-miR-3672, hsa-miR-369-3p, hsa-miR-510-3p, hsa-miR-1257, hsa-miR-4495, hsa-miR-508-5p, hsa-miR-7113-5p, hsa-miR-4488, hsa-miR-6134, hsa-miR-4423-5p, hsa-miR-4430, hsa-miR-664a-5p, hsa-miR-425-5p, hsa-miR-432-5p, hsa-miR-1-3p, hsa-miR-3165, hsa-miR-6824-3p, hsa-miR-1275, hsa-miR-4651, hsa-miR-6895-3p,
hsa-miR-648, hsa-miR-17-5p, hsa-miR-6090, hsa-miR-452-5p, hsa-miR-6857-5p, hsa-miR-3155a, hsa-miR-124-3p, hsa-miR-1972, hsa-miR-3140-3p, hsa-miR-383-3p, hsa-miR-4743-5p, hsa-miR-197-3p, hsa-miR-6826-3p, hsa-miR-6752-5p, hsa-miR-5001-3p, hsa-miR-513b-3p, hsa-miR-1227-5p, hsa-miR-4455, hsa-miR-19b-2-5p, hsa-miR-302d-5p, hsa-miR-670-5p, hsa-miR-1265, hsa-miR-548t-3p, hsa-miR-6778-3p, hsa-miR-215-3p,
hsa-miR-548at-5p, hsa-miR-4529-5p, hsa-miR-892a, hsa-miR-6511a-5p, hsa-miR-548bb-3p, hsa-miR-6809-3p, hsa-miR-523-3p, hsa-miR-6767-5p, hsa-miR-3150b-3p, hsa-miR-4311, hsa-miR-4436b-5p, hsa-miR-6799-5p, hsa-miR-548l, hsa-miR-616-3p, hsa-miR-6808-3p, hsa-miR-6829-5p, hsa-miR-6882-3p, hsa-miR-5193, hsa-miR-3190-5p, hsa-miR-3689e, hsa-miR-580-3p, hsa-miR-6816-5p, hsa-miR-30a-3p, hsa-miR-302b-5p, hsa-miR-4763-3p,
hsa-miR-4786-5p, hsa-miR-15a-3p, hsa-miR-4472, hsa-miR-4713-5p, hsa-miR-4433a-3p, hsa-miR-6787-3p, hsa-miR-505-5p, hsa-miR-377-3p, hsa-let-7a-5p, hsa-miR-155-5p, hsa-miR-4468, hsa-miR-615-3p, hsa-miR-101-3p, hsa-miR-4418, hsa-miR-769-3p, hsa-miR-3166, hsa-miR-3155b, hsa-miR-548an, hsa-miR-1249-5p, hsa-miR-373-5p, hsa-miR-181a-5p, hsa-miR-7114-5p, hsa-miR-372-3p, hsa-miR-1253, hsa-miR-6885-3p,
hsa-miR-5692c, hsa-miR-6512-3p, hsa-miR-3065-5p, hsa-miR-1252-3p, hsa-miR-4657, hsa-miR-6811-3p, hsa-miR-6128, hsa-miR-4736, hsa-miR-4778-3p, hsa-miR-5571-5p, hsa-miR-3129-5p, hsa-miR-4637, hsa-miR-3609, hsa-miR-410-3p, hsa-miR-7162-5p, hsa-miR-622, hsa-miR-5192, hsa-miR-548ah-3p, hsa-miR-802, hsa-miR-501-3p, hsa-miR-4746-3p, hsa-miR-6780b-5p, hsa-miR-29b-3p, hsa-miR-6852-3p, hsa-miR-619-5p,
hsa-miR-4726-3p, hsa-miR-938, hsa-miR-15a-5p, hsa-miR-188-3p, hsa-miR-586, hsa-miR-597-5p, hsa-miR-6884-5p, hsa-miR-3973, hsa-miR-92a-2-5p, hsa-miR-4667-3p, hsa-miR-520d-5p, hsa-miR-8071, hsa-miR-6086, hsa-miR-4438, hsa-miR-4728-5p, hsa-miR-6787-5p, hsa-miR-214-3p, hsa-miR-6722-3p, hsa-miR-4697-5p, hsa-miR-3157-5p, hsa-miR-1184, hsa-miR-6883-5p, hsa-miR-4784, hsa-miR-3652, hsa-miR-548aq-3p,
hsa-miR-3674, hsa-miR-23c, hsa-miR-520a-3p, hsa-miR-487b-3p, hsa-miR-5197-5p, hsa-miR-3158-5p, hsa-miR-1236-3p, hsa-miR-3689b-5p, hsa-miR-4797-5p, hsa-miR-661, hsa-miR-7154-3p, hsa-miR-6881-3p, hsa-miR-129-1-3p, hsa-miR-1322, hsa-miR-3119, hsa-miR-1915-3p, hsa-miR-188-5p, hsa-miR-411-3p, hsa-miR-484, hsa-miR-4512, hsa-miR-4274, hsa-miR-569, hsa-miR-548av-5p, hsa-miR-7853-5p, hsa-miR-320c,
hsa-miR-4537, hsa-miR-4643, hsa-miR-2392, hsa-miR-3615, hsa-miR-761, hsa-miR-330-3p, hsa-miR-1343-5p, hsa-miR-6859-5p, hsa-miR-9500, hsa-miR-6878-3p, hsa-miR-6839-5p, hsa-miR-3133, hsa-miR-564, hsa-miR-380-3p, hsa-miR-2115-3p, hsa-miR-578, hsa-miR-4478, hsa-miR-5047, hsa-miR-6513-5p, hsa-miR-3685, hsa-let-7g-5p, hsa-miR-4326, hsa-miR-6784-5p, hsa-miR-7159-3p, hsa-miR-6751-5p,
hsa-let-7d-5p, hsa-miR-4757-5p, hsa-miR-24-3p, hsa-miR-5706, hsa-miR-3689c, hsa-miR-4698, hsa-miR-524-5p, hsa-miR-27b-3p, hsa-miR-2114-5p, hsa-miR-542-3p, hsa-miR-30d-5p, hsa-miR-4725-3p, hsa-miR-6893-5p, hsa-miR-3201, hsa-miR-30b-5p, hsa-miR-6780a-3p, hsa-miR-1237-5p, hsa-miR-1295b-3p, hsa-miR-365b-3p, hsa-miR-2276-5p, hsa-miR-7154-5p, hsa-miR-1293, hsa-miR-519e-5p, hsa-miR-3121-3p, hsa-miR-6794-3p,
hsa-miR-4645-5p, hsa-miR-6838-5p, hsa-miR-6083, hsa-miR-604, hsa-miR-4423-3p, hsa-miR-4536-5p, hsa-miR-1323, hsa-miR-6768-3p, hsa-miR-450a-1-3p, hsa-miR-3944-5p, hsa-miR-6749-3p, hsa-miR-642a-5p, hsa-miR-6825-5p, hsa-miR-4793-5p, hsa-miR-5008-5p, hsa-miR-3137, hsa-miR-135b-5p, hsa-miR-6766-5p, hsa-miR-204-3p, hsa-miR-1301-3p, hsa-miR-6848-5p, hsa-miR-3612, hsa-miR-516a-3p, hsa-miR-581, hsa-miR-3167,
hsa-miR-4756-5p, hsa-miR-1231, hsa-miR-2467-3p, hsa-miR-758-3p, hsa-miR-637, hsa-miR-3622a-5p, hsa-miR-4710, hsa-miR-1233-5p, hsa-miR-548aa, hsa-miR-1324, hsa-miR-662, hsa-miR-6132, hsa-miR-498-5p, hsa-miR-939-3p, hsa-miR-591, hsa-miR-6817-3p, hsa-miR-423-5p, hsa-miR-4533, hsa-miR-200c-3p, hsa-miR-329-3p, hsa-miR-4796-3p, hsa-miR-6894-5p, hsa-miR-3611, hsa-miR-3145-5p, hsa-miR-6770-5p,
hsa-miR-4482-3p, hsa-miR-675-3p, hsa-miR-6846-5p, hsa-miR-4424, hsa-miR-3714, hsa-miR-4525, hsa-miR-650, hsa-miR-623, hsa-miR-4520-3p, hsa-miR-4768-5p, hsa-miR-766-5p, hsa-miR-5195-3p, hsa-miR-6767-3p, hsa-miR-342-5p, hsa-miR-193b-3p, hsa-miR-181d-5p, hsa-miR-6844, hsa-miR-5588-3p, hsa-miR-125b-5p, hsa-miR-6808-5p, hsa-miR-7106-5p, hsa-miR-1908-5p, hsa-miR-1296-3p, hsa-miR-450b-5p, hsa-miR-3941,
hsa-miR-1264, hsa-miR-5689, hsa-miR-744-5p, hsa-miR-3622a-3p, hsa-miR-548ac, hsa-miR-335-5p, hsa-miR-3940-3p, hsa-miR-608, hsa-miR-218-5p, hsa-miR-509-5p, hsa-miR-5682, hsa-miR-4652-3p, hsa-miR-21-5p, hsa-miR-5011-5p, hsa-miR-6812-5p, hsa-miR-6847-3p, hsa-miR-337-3p, hsa-miR-500b-3p, hsa-miR-512-3p, hsa-miR-7114-3p, hsa-miR-1290, hsa-miR-4528, hsa-miR-3178
